Organism: Homo sapiens
Source: ChEA3 tissue library, all tissues
Content: genes co-expressed with the factor in samples of this tissue

Co-expressed genes (300):
RP11-161H23.10, ZIC1, CFAP53, RP11-235D19.2, CFAP90, IL17RD, CDH20, DLK1, RRM2P2, BEGAIN, NAT14, CHTF8, ZNF835, CCDC160, TTC3, BTBD17, LHX2, SAPCD1, FZD3, HCN4, ZNF419, SPRY1, RP11-321C24.4, CCDC38, ST8SIA2,
MAGEF1, RP11-727A23.1, NIPSNAP1, SLIT2, HSPD1P9, FEZF1, GLI3, CDH2, ISLR2, MEX3A, ENO2, CTB-159G17.3, CTC-479C5.11, RP11-95P9.1, ENPP7P12, APC2, NICOL1, LEMD1, RPL17P25, RCN2, PRDM16, PGK1, SAT2, CELF5, AF277315.13,
DCC, CCDC74A, IGFBP2, PCBP4, CHD7, SIX3, RPS15AP11, FEZF2, ZNF521, SRPK2P1, VPS37D, RPL27AP8, ZIC3, RP11-257I8.1, RP5-1099D15.1, DDAH2, P4HTM, BNIP3P1, DNAL4, AC069154.4, FEZ1, MDGA1, OTX1, KLC1, GPC2,
RP1-52D1.1, ZFHX4, RP11-507E23.1, RP11-232D9.1, MEGF11, FIGN, TUBA1A, RP11-231E6.3, RPS3AP42, DMRTA1, ZIC5, MACROH2A2, COL4A6, MPP3, EEF1GP4, IFT81, PRR36, RPS15AP38, DPYSL5, FAHD2B, SOX1, IGSF21, WSB1, MTATP6P27, SLC22A17,
RP11-553E24.1, RSPO1, PNMA8A, PRDX2, EMX2, FAM131B, RPS24P17, RPL36AP39, CFAP298, RP11-307E17.11, HMGN1P10, PAX7, CNIH2, AC007365.4, UBE2E3, RP5-878I13.1, SMOC1, RPS15AP24, P3H4, HSD11B1L, BEND5, CTD-2537I9.19, ZNF648, MAST1, CACNG7,
DENND6B, SP8, PRSS33, HPSE2, MORN4, SRGAP3, RP11-22B10.3, ZNF566, TIMM44, SYT11, RP11-478C6.4, RP11-147I3.1, NEDD8, APBA2, ZNF747, CTD-2550O8.7, SEPTIN3, AL354828.2, NACAD, SLC17A6, DPYSL4, CRB2, MAP6, PCDHB2, CACFD1,
SUDS3P1, CDC42EP4, BOC, KLHDC8B, UCHL1, APLP1, APBB1, RP11-50D9.1, CACNA1G, C14orf132, NREP, DCTN2, KLHDC8A, RPS24P18, MDK, MED19, OAZ2, SH3GL1P1, AC012671.2, DTX3, CBLN3, DYNC2I1, RPS15AP40, TMEM178A, SORCS2,
BLCAP, B4GAT1, GNG4, RP11-83J16.3, NLGN3, TTYH1, GRM8, NRXN2, SYNGR3, RP11-299L17.1, RP11-383G10.3, RP11-275I14.2, TMSB15A, RP11-203F10.6, STXBP1, STMN3, RFX3, DNER, CTC-359D24.3, PLEKHG1, KCNC1, RP11-377K22.2, DYNLT2B, RP11-7F18.1, RP11-494M8.1,
ELFN1, EFNB1, NDN, DIO3, CASTOR3P, PPFIA4, GDI1, ZNF385B, CLIP3, TCTN2, MAP2, RPL12P47, TENM3, EPHB3, RPL17, CADM3, SSBP3, RP11-296O14.1, BMPR1A, NDRG4, POU3F3, EMX1, ADAMTS10, KNDC1, AC017080.1,
RPL6P30, PCDH11Y, CNTFR, JPH4, HES5, GRM4, CBLN1, YWHAE, TSPAN6, FAM187A, REEP2, EFS, MAGED4B, PCDHGB6, MAB21L3, OTX2, SRY, CAMTA1, LHX5, ZFTA, KCNQ2, TUSC3, DNAAF4, ELAVL2, RP11-472B18.1,
GRAMD4P3, CTC-505O3.1, MTND4LP5, TRO, DNAJC18, FLJ42102, MTND3P25, AC093826.1, ZNF764, INA, H3-3A, TSPAN3, TUBB3, ELAVL3, KIF3C, EOMES, BBS5, EFNA4, AGPAT4, FAM171A1, ATP1B2, DOC2B, PRRT2, CNN3, GSTA4,
MAGED2, KIF1A, TMEM59L, POMT2, EPHA4, RPSAP18, NINL, IFT22, GABRD, BRSK2, CTD-2218G20.1, INSM2, WASF1, MAGEL2, BNIP3, AC073657.1, RP11-36C20.1, CFAP36, RP1-273G13.2, C10orf67, SMIM11B, RP5-1174J21.1, MTHFSD, KIF5C, RP11-61F5.1

Transcription factor: ZIC4 (Zic family zinc finger 4)
